Module: M14.79 Protein synthesis
Species: Homo sapiens
Database: BloodGen3 blood transcription modules
Module aggregate: A2
Method: co-expression across 16 blood transcriptome conditions

Genes (15):
- ABRACL (ABRA C-terminal like)
- BOLA2 (bolA family member 2)
- CCNH (cyclin H)
- CD164 (CD164 molecule)
- EIF3FP2 (eukaryotic translation initiation factor 3 subunit F pseudogene 2)
- GIMAP7 (GTPase, IMAP family member 7)
- GPKOW (G-patch domain and KOW motifs)
- LSM5 (LSM5 homolog, U6 small nuclear RNA and mRNA degradation associated)
- MAFF (MAF bZIP transcription factor F)
- NAA50 (N-alpha-acetyltransferase 50, NatE catalytic subunit)
- NXT2 (nuclear transport factor 2 like export factor 2)
- PTMA (prothymosin alpha)
- RNASEH2B (ribonuclease H2 subunit B)
- TXNDC9 (thioredoxin domain containing 9)
- TXNL1 (thioredoxin like 1)
